Cyclovirus TN25 replication-association protein (gene: rep)
Homo sapiens, Enrichr library Virus-Host PPI P-HIPSTer 2020

Set type: human proteins that interact, or are predicted to interact, with a virus or viral protein
Resource: http://phipster.org/

Genes (41):
YWHAH YWHAQ TAP2 YWHAE ATM TRIM28 VCAM1 RBM8A UBC YWHAG GRB2 B2M EGFR VCP CFTR SFN YWHAB NPM1 FN1 STAT3 CSNK2A1 PSMC1 TARS1 SQSTM1 SUMO1
TK1 SRC PFAS CDK2 UBD MSN APP RBM25 YWHAZ RAD23B DYNLL1 STAT1 SUMO2 RUVBL1 EZR ELAVL1
